# actin nucleation (GO:0045010)

Organism: Caenorhabditis elegans
Source: WormEnrichr library GO Biological Process AutoRIF
Set type: genes linked to the term through PubMed papers that mention both

Genes (39):
- ajm-1 (Apical junction molecule;Apical junction molecule ajm-1)
- arx-1 (Actin-related protein 3)
- arx-2 (Actin-related protein 2)
- arx-5 (putative actin-related protein 2/3 complex subunit 3)
- arx-6 (putative actin-related protein 2/3 complex subunit 4)
- arx-7 (Actin-related protein 2/3 complex subunit 5)
- cdc-42 (Cell division control protein 42 homolog)
- ced-10 (Ras-related protein ced-10)
- cyk-1 (WAPL domain-containing protein)
- dma-1 (LRRCT domain-containing protein)
- erm-1 (Moesin/ezrin/radixin homolog 1)
- gex-2 (Cytoplasmic FMR1-interacting protein homolog)
- gex-3 (Membrane-associated protein gex-3)
- gsnl-1 (Gelsolin-like protein 1)
- hmp-1 (Alpha-catenin-like protein hmp-1;Vinculin)
- hpo-30 (Clc-like protein)
- nmy-2 (Myosin-11)
- par-6 (Partitioning defective protein 6)
- pkc-3 (Protein kinase C-like 3)
- rme-1 (Dynamin-type G domain-containing protein)
- sax-3 (Protein sax-3)
- sem-5 (Sex muscle abnormal protein 5)
- slt-1 (Slit homolog 1 protein)
- snx-3 (Sorting nexin-3)
- tgn-38 (Trans-Golgi network integral membrane protein 2)
- tiam-1 (DH domain-containing protein)
- toca-1 (Transducer of Cdc42-dependent actin assembly protein 1 homolog)
- toca-2 (Transducer of Cdc42-dependent actin assembly protein 2 homolog)
- unc-15 (Paramyosin)
- unc-40 (Netrin receptor unc-40)
- unc-6 (Netrin unc-6)
- unc-60 (Actin-depolymerizing factor 2)
- unc-82 (Protein kinase domain-containing protein)
- unc-84 (Nuclear migration and anchoring protein unc-84)
- unc-94 (Tropomodulin)
- vab-1 (Ephrin receptor 1)
- vab-2 (Ephrin RBD domain-containing protein)
- wsp-1 (CRIB domain-containing protein)
- wve-1 (WH2 domain-containing protein;Wiskott-Aldrich syndrome protein family member)
